G beta:gamma signalling through PI3Kgamma
Homo sapiens, miEAA, miRPathDB Reactome mature

microRNAs (14):
hsa-miR-125a-5p, hsa-miR-126-3p, hsa-miR-1287-5p, hsa-miR-133b, hsa-miR-146b-5p, hsa-miR-184, hsa-miR-2054, hsa-miR-29b-3p, hsa-miR-29c-3p, hsa-miR-4725-5p, hsa-miR-654-3p, hsa-miR-6816-3p, hsa-miR-708-5p, hsa-miR-8080
